TIAM1 (Homo sapiens): relations recorded in curated interaction databases

TIAM1 interacts with ABCA1 (HPRD) [PMID 16192287]; ABCC5 (IntAct) [PMID 35914814]; ABTB2 (BioGRID) [PMID 33961781]; ABTB3 (IntAct) [PMID 35914814]; ACP3 (HPRD) [PMID 15174051]; ADGRG2 (HPRD) [PMID 15174051]; ADRA1B (HPRD) [PMID 15174051]; AGA (HPRD) [PMID 15174051]; AGAP1 (IntAct/BioGRID) [PMID 27173435]; AHSG (HPRD) [PMID 15174051]; ALB (IntAct/BioGRID/HPRD) [PMID 15174051]; ALDH18A1 (BioGRID) [PMID 32203420]; AMPD3 (HPRD) [PMID 15174051]; ANK1 (BioGRID/HPRD) [PMID 10893266]; ANK3 (BioGRID) [PMID 10893266]; ANKRD34A (IntAct/BioGRID) [PMID 27173435]; AP1M1 (HPRD) [PMID 15174051]; AP2M1 (IntAct) [PMID 35914814]; AP4E1 (HPRD) [PMID 15174051]; APOA1 (HPRD) [PMID 15174051]; APOA2 (HPRD) [PMID 15174051]; APOA4 (HPRD) [PMID 15174051]; APOC1 (HPRD) [PMID 15174051]; APOC2 (HPRD) [PMID 15174051]; APOC3 (HPRD) [PMID 15174051].
TIAM1 interacts with APOE (HPRD) [PMID 15174051]; APOL1 (HPRD) [PMID 15174051]; ARF6 (BioGRID) [PMID 34079125]; ARHGEF10 (IntAct) [PMID 35914814]; ARRB1 (IntAct) [PMID 35914814]; ATG5 (IntAct) [PMID 35914814]; ATM (HPRD) [PMID 15174051]; ATP1A2 (IntAct) [PMID 35914814]; ATP5IF1 (BioGRID) [PMID 32203420]; ATP5MF (IntAct) [PMID 35914814]; BAZ1B (HPRD) [PMID 15174051]; BBC3 (HPRD) [PMID 15174051]; BTRC (BioGRID) [PMID 25124033]; C11orf52 (BioGRID) [PMID 34079125]; C3 (HPRD) [PMID 15174051]; CABLES1 (HPRD) [PMID 15174051]; CAMK2D (BioGRID) [PMID 32203420]; CAMK2G (HPRD) [PMID 10212259]; CAMSAP2 (IntAct/BioGRID) [PMID 27173435]; CAMTA1 (HPRD) [PMID 15174051]; CASK (IntAct/BioGRID) [PMID 21763699, 32707033, 35914814]; CAV1 (BioGRID) [PMID 34079125]; CBY1 (IntAct/BioGRID) [PMID 27173435]; CCDC15 (IntAct) [PMID 35914814]; CCNT1 (BioGRID) [PMID 32203420].
TIAM1 interacts with CD44 (BioGRID/HPRD) [PMID 10636882]; CDC25B (IntAct/BioGRID) [PMID 27173435]; CDC25C (IntAct/BioGRID) [PMID 27173435]; CDC42 (BioGRID) [PMID 31871319, 32203420]; CDC45 (HPRD) [PMID 15174051]; CDCP1 (HPRD) [PMID 15174051]; CDK16 (IntAct/BioGRID) [PMID 27173435]; CEP44 (HPRD) [PMID 15174051]; CFB (HPRD) [PMID 15174051]; CFD (HPRD) [PMID 15174051]; CFH (HPRD) [PMID 15174051]; CFTR (IntAct/BioGRID) [PMID 17110338]; CGN (IntAct/BioGRID) [PMID 27173435]; CHCHD2 (BioGRID) [PMID 32203420]; CHD9 (IntAct) [PMID 35914814]; CHKB (HPRD) [PMID 15174051]; CLCA2 (HPRD) [PMID 15174051]; CNOT1 (HPRD) [PMID 15174051]; CNTNAP4 (IntAct/DIP) [PMID 23395182]; CRB1 (HPRD) [PMID 15174051]; CREBBP (BioGRID) [PMID 32238831]; CREBZF (IntAct) [PMID 35914814]; CROT (HPRD) [PMID 15174051]; CRYAB (IntAct) [PMID 35914814]; CSNK1A1 (BioGRID) [PMID 25124033].
TIAM1 interacts with CSNK1E (BioGRID) [PMID 25124033]; CST3 (HPRD) [PMID 15174051]; CTDSPL (IntAct/BioGRID) [PMID 27880917]; CTDSPL2 (BioGRID) [PMID 32203420]; CTR9 (HPRD) [PMID 15174051]; CTSL (HPRD) [PMID 15174051]; CUL4B (BioGRID) [PMID 30945288]; DAAM2 (IntAct) [PMID 35914814]; DARS1 (BioGRID) [PMID 26344197]; DCD (HPRD) [PMID 15174051]; DCLK1 (IntAct/BioGRID) [PMID 27173435]; DDX42 (BioGRID) [PMID 32203420]; DENND1A (IntAct/BioGRID) [PMID 27173435]; DENND4C (IntAct/BioGRID) [PMID 27173435]; DERL1 (HPRD) [PMID 15174051]; DGKG (HPRD) [PMID 15174051]; DICER1 (HPRD) [PMID 15174051]; DIRAS3 (BioGRID) [PMID 34079125]; DLG1 (IntAct) [PMID 35914814]; DLG4 (IntAct) [PMID 35914814]; DMD (IntAct/BioGRID/HPRD) [PMID 15174051, 32203420]; DNAAF9 (IntAct) [PMID 35914814]; DNAJC5 (BioGRID) [PMID 33957083]; DPM1 (IntAct) [PMID 35914814]; DTNA (IntAct/BioGRID) [PMID 32203420].
TIAM1 interacts with DZIP1 (IntAct) [PMID 35914814]; E2F1 (BIND) [PMID 12808131]; EFNB1 (HPRD) [PMID 14988728]; EIF4E2 (IntAct/BioGRID) [PMID 27173435]; ENPP5 (IntAct) [PMID 35914814]; EPHA2 (HPRD) [PMID 14988728]; F2 (HPRD) [PMID 15174051]; F7 (HPRD) [PMID 15174051]; FAM110A (IntAct/BioGRID) [PMID 27173435]; FAM110B (IntAct/BioGRID) [PMID 27173435]; FAM53C (IntAct/BioGRID) [PMID 27173435]; FBXW11 (BioGRID) [PMID 25332235]; FGA (HPRD) [PMID 15174051]; FIP1L1 (IntAct/BioGRID) [PMID 32203420]; FLOT1 (BioGRID) [PMID 34079125]; FN1 (HPRD) [PMID 15174051]; FNDC3B (BioGRID) [PMID 29739365]; GABBR1 (HPRD) [PMID 15174051]; GARIN5B (HPRD) [PMID 15174051]; GCN1 (HPRD) [PMID 15174051]; GFAP (HPRD) [PMID 15174051]; GIGYF1 (IntAct/BioGRID) [PMID 27173435]; GIGYF2 (IntAct/BioGRID) [PMID 27173435]; GJA1 (BioGRID) [PMID 34079125]; GJC2 (HPRD) [PMID 15174051].
TIAM1 interacts with GLUD1 (IntAct) [PMID 35914814]; GRAP2 (HPRD) [PMID 15174051]; GRIN1 (BIND) [PMID 15721239]; GSN (HPRD) [PMID 15174051]; H3-3A (IntAct) [PMID 35914814]; H3-3B (IntAct) [PMID 35914814]; HDAC4 (IntAct/BioGRID) [PMID 27173435]; HP (HPRD) [PMID 15174051]; HPX (HPRD) [PMID 15174051]; HRAS (IntAct/BioGRID/HPRD) [PMID 12134164, 30194290]; HSD17B4 (IntAct) [PMID 35914814]; IGDCC4 (HPRD) [PMID 15174051]; IGHA1 (IntAct) [PMID 15174051]; IGHG1 (HPRD) [PMID 15174051]; IGHM (IntAct/HPRD) [PMID 15174051]; IGKC (HPRD) [PMID 15174051]; ILF3 (BioGRID) [PMID 35271311]; INPP5E (IntAct/BioGRID) [PMID 27173435]; ITGA2 (HPRD) [PMID 15174051]; ITGB5 (HPRD) [PMID 15174051]; ITIH1 (HPRD) [PMID 15174051]; JARID2 (HPRD) [PMID 15174051]; KBTBD6 (BioGRID) [PMID 25684205]; KBTBD7 (BioGRID) [PMID 25684205]; KCNMA1 (HPRD) [PMID 15174051].
TIAM1 interacts with KCTD3 (IntAct/BioGRID) [PMID 27173435]; KIF13B (IntAct/BioGRID) [PMID 27173435]; KIF1C (IntAct/BioGRID) [PMID 27173435]; KLK3 (HPRD) [PMID 15174051]; KRAS (IntAct/BioGRID) [PMID 30194290, 34079125]; KRIT1 (IntAct) [PMID 35914814]; KRT1 (HPRD) [PMID 15174051]; KRT10 (HPRD) [PMID 15174051]; KRT13 (HPRD) [PMID 15174051]; KRT14 (HPRD) [PMID 15174051]; KRT16 (HPRD) [PMID 15174051]; KRT5 (HPRD) [PMID 15174051]; KRT6A (HPRD) [PMID 15174051]; KRT6B (HPRD) [PMID 15174051]; KRT9 (HPRD) [PMID 15174051]; KSR1 (IntAct/BioGRID) [PMID 27173435]; LAMP1 (BioGRID) [PMID 34079125]; LAT (HPRD) [PMID 15174051]; LDB3 (HPRD) [PMID 15174051]; LIMA1 (IntAct/BioGRID) [PMID 27173435]; LIN7C (BioGRID) [PMID 32203420]; LRFN1 (IntAct/BioGRID) [PMID 27173435]; LRRC31 (BioGRID) [PMID 33005030]; LYN (BioGRID) [PMID 34079125]; MAGI1 (IntAct/BioGRID) [PMID 27173435].
TIAM1 interacts with MAP3K21 (IntAct/BioGRID) [PMID 27173435]; MAPK8IP1 (BioGRID/HPRD) [PMID 12024021]; MAPK8IP2 (BioGRID/HPRD) [PMID 12024021]; MAPKAP1 (IntAct/BioGRID) [PMID 27173435]; MAST1 (IntAct) [PMID 35914814]; MAST3 (IntAct/BioGRID) [PMID 27173435]; MAZ (IntAct/BioGRID) [PMID 32203420]; MBD1 (IntAct) [PMID 35914814]; MIA2 (HPRD) [PMID 15174051]; MRPL19 (BIND) [PMID 15980860]; MYC (BioGRID/HPRD) [PMID 12446731]; MYL4 (HPRD) [PMID 15174051]; NADK (IntAct/BioGRID) [PMID 27173435]; NASP (IntAct) [PMID 35914814]; NCOA3 (HPRD) [PMID 15174051]; NEUROD2 (IntAct) [PMID 35914814]; NF1 (IntAct/BioGRID) [PMID 27173435]; NLRC4 (HPRD) [PMID 15174051]; NME1 (BioGRID/HPRD) [PMID 11274357]; NPHS1 (HPRD) [PMID 15174051]; NRAS (IntAct/BioGRID) [PMID 30194290]; NRBP1 (IntAct) [PMID 35914814]; NSD2 (BioGRID) [PMID 22028615]; OBSL1 (HPRD) [PMID 15174051]; OCLN (BioGRID) [PMID 34079125].
TIAM1 interacts with OR2T6 (HPRD) [PMID 15174051]; OR3A2 (HPRD) [PMID 15174051]; OR5H6 (HPRD) [PMID 15174051]; OR8D2 (HPRD) [PMID 15174051]; OSBPL1A (BioGRID) [PMID 29739365]; PALB2 (HPRD) [PMID 15174051]; PAPPA (HPRD) [PMID 15174051]; PARD3 (IntAct/DIP/HPRD) [PMID 15723052, 17053785, 23263278]; PCDH1 (HPRD) [PMID 15174051]; PCED1B (HPRD) [PMID 15174051]; PDE4B (HPRD) [PMID 15174051]; PDZRN4 (HPRD) [PMID 15174051]; PEG3 (HPRD) [PMID 15174051]; PF4V1 (HPRD) [PMID 15174051]; PHKG2 (BioGRID) [PMID 35271311]; PHLDB2 (IntAct/BioGRID) [PMID 27173435]; PIP (BioGRID) [PMID 33961781]; PKHD1 (HPRD) [PMID 15723052]; PLA2G4F (HPRD) [PMID 15174051]; PLAG1 (HPRD) [PMID 15174051]; PLEKHA7 (IntAct/BioGRID) [PMID 27173435]; POLR1C (IntAct) [PMID 35914814]; POU6F2 (HPRD) [PMID 15174051]; PPBP (HPRD) [PMID 15174051]; PPM1H (IntAct/BioGRID) [PMID 27173435].
TIAM1 interacts with PPP1R10 (IntAct/BioGRID) [PMID 32203420]; PPP1R9B (BioGRID/HPRD) [PMID 12531897]; PPP2CA (BioGRID) [PMID 14744259]; PRG4 (HPRD) [PMID 15174051]; PRKCA (BioGRID/HPRD) [PMID 10212259]; PRKCB (BioGRID) [PMID 10212259]; PRKCD (BioGRID/HPRD) [PMID 10212259]; PRKCE (BioGRID/HPRD) [PMID 10212259]; PRKCG (BioGRID/HPRD) [PMID 10212259]; PRKCZ (BioGRID) [PMID 10212259]; PRSS3 (HPRD) [PMID 15174051]; PSMA7 (BioGRID) [PMID 28292943]; QTRT2 (HPRD) [PMID 15174051]; RAB2A (BioGRID) [PMID 34079125]; RAB35 (BioGRID) [PMID 34079125]; RAB6A (IntAct) [PMID 35914814]; RAC1 (BIND/BioGRID/HPRD) [PMID 11130063, 11595749, 15980860, 31871319, 32203420]; RANBP2 (HPRD) [PMID 15174051]; RANBP3 (HPRD) [PMID 15174051]; RASAL2 (IntAct/BioGRID) [PMID 27173435]; RESF1 (HPRD) [PMID 15174051]; RHOA (BioGRID) [PMID 31871319, 32203420]; RHOB (BioGRID) [PMID 31871319, 34079125]; RHOF (BioGRID) [PMID 31871319]; RHOG (BioGRID) [PMID 31871319].
TIAM1 interacts with RHOJ (BioGRID) [PMID 31871319]; RHOQ (BioGRID) [PMID 31871319]; RHOU (BioGRID) [PMID 31871319]; RLF (HPRD) [PMID 15174051]; RPL27A (IntAct) [PMID 35914814]; RPN1 (BioGRID) [PMID 32203420]; RTKN (IntAct/BioGRID) [PMID 27173435]; RUNX1 (HPRD) [PMID 15174051]; RYR2 (HPRD) [PMID 15174051]; RYR3 (IntAct) [PMID 35914814]; SACS (HPRD) [PMID 15174051]; SCAF1 (HPRD) [PMID 15174051]; SCN5A (HPRD) [PMID 15174051]; SDC1 (IntAct/DIP) [PMID 23395182]; SDC2 (IntAct/DIP) [PMID 23395182]; SDC3 (IntAct/DIP) [PMID 23395182]; SDC4 (IntAct/DIP) [PMID 23395182]; SEC61B (HPRD) [PMID 15174051]; SEMA6C (HPRD) [PMID 15174051]; SENP6 (IntAct) [PMID 35914814]; SERPING1 (HPRD) [PMID 15174051]; SERPINH1 (BioGRID) [PMID 32203420]; SETDB1 (BioGRID) [PMID 29739365]; SETX (HPRD) [PMID 15174051]; SFN (IntAct/BioGRID) [PMID 36931259].
TIAM1 interacts with SGO2 (HPRD) [PMID 15174051]; SGTA (IntAct) [PMID 35914814]; SH3BP5 (HPRD) [PMID 15174051]; SH3PXD2A (IntAct/BioGRID) [PMID 27173435]; SHARPIN (IntAct) [PMID 35914814]; SIPA1L1 (IntAct/BioGRID) [PMID 27173435]; SKP2 (BioGRID) [PMID 34237211]; SLA2 (HPRD) [PMID 15174051]; SLC1A5 (HPRD) [PMID 15174051]; SLC25A13 (HPRD) [PMID 15174051]; SLC9A8 (HPRD) [PMID 15174051]; SLFN11 (BioGRID) [PMID 33536335]; SMARCE1 (IntAct) [PMID 35914814]; SNRNP70 (IntAct) [PMID 35914814]; SNTA1 (IntAct) [PMID 35914814]; SNTB2 (IntAct/BioGRID) [PMID 32203420]; SORBS3 (HPRD) [PMID 15174051]; SOX10 (IntAct) [PMID 35914814]; SPAST (HPRD) [PMID 15174051]; SPATA31A7 (HPRD) [PMID 15174051]; SPG11 (IntAct); SRC (HPRD) [PMID 12810717]; SRGAP2 (IntAct/BioGRID) [PMID 27173435]; SRSF12 (IntAct/BioGRID) [PMID 27173435]; SRSF5 (BioGRID) [PMID 29739365].
TIAM1 interacts with ST13 (HPRD) [PMID 15174051]; STX7 (BioGRID) [PMID 34079125]; SYCP1 (BioGRID) [PMID 29739365]; SYDE1 (IntAct/BioGRID) [PMID 27173435]; TBC1D23 (IntAct) [PMID 35914814]; TESK2 (IntAct/BioGRID) [PMID 27173435]; THRAP3 (HPRD) [PMID 15174051]; TLN2 (HPRD) [PMID 15174051]; TMED4 (IntAct) [PMID 35914814]; TMEM115 (HPRD) [PMID 15174051]; TOP1 (IntAct) [PMID 35914814]; TRAPPC11 (HPRD) [PMID 15174051]; TSC22D1 (HPRD) [PMID 15174051]; TTN (HPRD) [PMID 15174051]; TTPAL (HPRD) [PMID 15174051]; TTR (HPRD) [PMID 15174051]; UBC (BioGRID) [PMID 23314748]; USP21 (IntAct/BioGRID) [PMID 27173435]; USP9X (IntAct) [PMID 35914814]; VIRMA (BioGRID) [PMID 29507755]; WDR33 (BioGRID) [PMID 32203420]; WNK1 (BioGRID) [PMID 35271311]; YWHAB (IntAct/BioGRID) [PMID 28514442, 33961781, 35271311, 36931259]; YWHAE (IntAct/BioGRID) [PMID 17979178, 35271311, 36931259]; YWHAG (IntAct/BioGRID/HPRD) [PMID 15324660, 17353931, 28514442, 33961781, 35271311, 36931259].
TIAM1 interacts with YWHAH (IntAct/BioGRID) [PMID 17979178, 28514442, 33961781, 35271311, 36931259]; YWHAQ (IntAct/BioGRID) [PMID 28514442, 33961781, 35271311, 36931259]; YWHAZ (IntAct/BioGRID) [PMID 28514442, 33961781, 35271311, 36931259]; ZBTB21 (IntAct/BioGRID) [PMID 27173435]; ZBTB44 (IntAct) [PMID 35914814]; ZFPL1 (BioGRID) [PMID 34079125]; ZKSCAN4 (BioGRID) [PMID 29739365]; ZNF133 (IntAct) [PMID 35914814]; ZNF232 (HPRD) [PMID 15174051]; ZNF292 (IntAct/HPRD) [PMID 15174051, 35914814]; ZNF34 (IntAct) [PMID 35914814]; ZNF350 (IntAct) [PMID 35914814]; ZNF558 (IntAct) [PMID 35914814]; ZNF638 (IntAct/BioGRID) [PMID 27173435]; ZNF793 (IntAct) [PMID 35914814].
TIAM1 is in a complex with EFNB1 (CORUM) [PMID 14988728]; EPHA2 (CORUM) [PMID 14988728]; GRIN1 (CORUM) [PMID 15721239].